Organism: Homo sapiens
Source: ChEA3 tissue library, ovary
Content: genes co-expressed with the factor in samples of this tissue

Co-expressed genes (300):
ZNF649, SYNPR, ZNF10, MRPS31, RP11-503N18.5, ZNF280A, TIMM21, RP11-288K12.1, CD300LD, KRT18P51, C6orf62, RP3-499B10.3, TRIM60P18, CXCL17, ZNF880, ZNF177, PPIL6, RP11-864G5.1, TMEM196, METTL14, ANKRD45, CNOT9, DPRXP3, CTD-2158P22.1, ING3,
ZPBP2, ZNF610, ENSAP2, GAPDHP71, OR5B3, KLHL10, OR7E89P, CDC26, RP11-629B11.4, UBXN10, CTD-2014N11.2, VN1R76P, OR4A41P, ZNF841, ZSWIM5P1, OR4E2, TRAV1-1, RP11-665E10.5, RP11-64C12.3, CEACAMP9, RP11-395A23.1, TMEM207, SPATA31D2P, MTND5P35, RP11-365D9.1,
RP11-91J3.1, RP11-760D2.13, MTCO2P11, OR6V1, SKP1P3, PIGUP1, PARD6B, CLDN18, STRN3, C3orf38, XPO6P1, CFAP161, RP11-1082I11.2, H2AZP4, EFCAB14P1, GCSHP2, RP11-688H10.1, MKNK2P1, RP11-18M17.1, AC004987.9, RPL23AP25, RP11-30P21.2, SEPTIN14P19, TRAPPC2B, ZFRP1,
GOLGA8Q, TMEM168, OR7E116P, DNAJC8P1, MFSD1P1, FTH1P22, RP11-597D13.7, FBXO6, RPL36AP43, OR7E159P, SRPK2P1, CTD-2381F24.1, OR14J1, RPL7AP26, MRPL50, RP11-428G5.7, AC009963.5, ZNF468, DCUN1D3, CCL23, ZNF84, YPEL5, RP11-69L16.6, SDCBP, SLC30A7,
WHAMM, ST7, EDAR, MED15P6, DYNLT3, ZNF224, ZNF548, CTD-2331H12.5, ARHGAP40, OSCP1, PAN3, FABP2, ZNF708, CD33, TSTD2, NUDT19, SLC37A3, KRT8P31, MTPAP, CDC27P1, TMEM50B, PACRG, PSMC1P7, PBX2P1, ANKK1,
ANKDD1B, UBE2V1P6, FAAH2, STOX1, P2RY10, PTBP2, VPS26C, DHDDS, RP11-259P15.1, IL17RE, AQP4, NAPB, CXCR6, MTND5P6, RP11-1110J8.1, SPANXN1, ZCCHC10, SH2D4A, BCAS2P2, MTERF1, BROX, APOOL, ZSCAN31, SLC25A14, PMS2P4,
RPS2P45, RP11-162A12.3, VPS35P1, HARBI1, BIK, ZNF271P, ZFP28, RP3-355L5.3, AC105342.1, ZKSCAN3, CD46P1, ZSCAN26, RP11-335E14.1, TRAV8-3, RP13-401N8.3, RP11-449H3.1, MTND1P28, MICD, C3orf86P, AC004076.7, BPIFB9P, ASS1P10, WFDC11, GYG1P1, FAM217A,
CTC-448F2.6, NEK11, RP11-23F23.3, RP11-93H10.1, CTC-344H19.6, CH17-472G23.2, RP11-602M11.4, SRP54, RP11-48L13.1, SGPL1, VPS54, BTNL8, CEACAMP4, ZNF831, TGIF1P1, VDAC1P4, RP11-473P24.2, THAP1, NUCLEOLINP2, RBM7, PAFAH1B2, OR11I1P, RP11-344P13.3, PARN, OR2A3P,
WIZP1, WTAP, HSPD1P5, SKP1, C1D, HNRNPA1P5, DERL2, TATDN1, RPL14P5, ZBED11, GLULP5, PRAMEF32P, CDC42, NDUFA5, RP4-734P14.4, GLUL, BIN2, SLC5A11, ZBTB43, ACVR2A, RP11-32B5.2, ARID5B, CCNJP1, MAGEB6, SPDYE12,
SIGLEC6, OR4A19P, SHMT1P1, IMPDH1P6, CTD-3018O17.6, OR13A1, RP11-157J24.1, B2M, EDN1, RP11-511I11.2, ZNF75BP, RP11-700P18.2, TMEM216, RSU1P2, DYNLT1, SPCS2, LINC00266-2P, COMMD10, AC093106.4, KRT18P62, STT3A, ZNF16, RAP2B, ADAM3B, SNAPC5,
FUT5, DPH3P1, CDNF, MTCO1P46, RPS7P15, ZNF253, RPS6P20, CGRRF1, AKAP4, KLK13, ZNF184, KLF10, ZNF518B, SHOC2, MYNN, FAM76A, REXO1L3P, MIP, RPS12P27, ACTG1P17, RP11-615I2.3, RBM8A, ALG5, ATP6V1G1, CASP1,
GTF2H5, HMGN2P28, C5orf22, TMEM35B, LMBRD1, SLC39A11, IFITM1, TMCC1P1, RP11-369K16.1, DDX43P1, COQ10B, BCL10, NME5, C17orf78, MS4A15, RP11-544M22.13, RPS2P4, GAPDHP52, RP1-217P22.2, SLU7, SLC35A1, RP11-281O15.7, DPH6, TRBV7-7, MAP3K8

Transcription factor: ZNF350 (zinc finger protein 350)
